Organism: Homo sapiens
Source: Human Phenotype Ontology gene annotations

Genes with this phenotype in their diseases (2):
- GNS (glucosamine (N-acetyl)-6-sulfatase): mucopolysaccharidosis type 3D (OMIM:252940, 2/3)
- RAI1 (retinoic acid induced 1): Smith-Magenis syndrome (OMIM:182290)

Phenotype: Sleep-wake inversion
A reversal of sleeping habits, with a tendency to sleep during the day and be awake at night.
Identifier: HP:0031849
Synonyms: Inverted sleep-wake cycle; Reversed sleep-wake cycle; Sleep rhythm inversion
Parent terms: is a Sleep-wake cycle disturbance
